Beta-oxidation of very long chain fatty acids
Rattus norvegicus, Reactome, Enrichment Map gene sets

Identifier: R-RNO-390247.1
Note: members projected from human orthologs

Genes (11):
- Abcd1 (ATP binding cassette subfamily D member 1)
- Acaa1b (acetyl-Coenzyme A acyltransferase 1B)
- Acot4 (acyl-CoA thioesterase 4)
- Acot8 (acyl-CoA thioesterase 8)
- Acox1 (acyl-CoA oxidase 1)
- Decr2 (2,4-dienoyl-CoA reductase 2)
- Eci2 (enoyl-CoA delta isomerase 2)
- Ehhadh (enoyl-CoA hydratase and 3-hydroxyacyl CoA dehydrogenase)
- Hsd17b4 (hydroxysteroid (17-beta) dehydrogenase 4)
- Mlycd (malonyl-CoA decarboxylase)
- Slc27a2 (solute carrier family 27 member 2)
